Organism: Drosophila melanogaster
Source: Gene Ontology annotations
Aspect: biological process
Evidence codes: IBA biological aspect of ancestor

Genes annotated directly (1):
- CG8841 (uncharacterized protein): involved in, IBA

GO term: secretory granule maturation
Steps required to transform an immature secretory vesicle into a mature secretory vesicle. Typically proceeds through homotypic membrane fusion and membrane remodeling.
Identifier: GO:0061792
Parent terms: is a secretory granule organization; is a anatomical structure maturation
